# vesicle coat assembly

Organism: Macaca mulatta
Source: Gene Ontology annotations
Aspect: biological process
Evidence codes: IEA electronic annotation

A protein coat is added to the vesicle to form the proper shape of the vesicle and to target the vesicle for transport to its destination.

Genes annotated directly (1):
- AP3D1 (adaptor related protein complex 3 subunit delta 1): involved in, IEA

Further genes annotated to more specific terms (17):
- ARFGAP2 (ADP ribosylation factor GTPase activating protein 2)
- F7HKL3
- KLHL12 (kelch like family member 12)
- ARFGAP3 (ADP ribosylation factor GTPase activating protein 3)
- MAPK15 (mitogen-activated protein kinase 15)
- TFG (trafficking from ER to golgi regulator)
- TMED9 (transmembrane p24 trafficking protein 9)
- SEC16A (SEC16 homolog A, endoplasmic reticulum export factor)
- SAR1A (secretion associated Ras related GTPase 1A)
- MIA3 (MIA SH3 domain ER export factor 3)
- SAR1B (secretion associated Ras related GTPase 1B)
- PREB (prolactin regulatory element binding)
- CUL3 (cullin 3)
- GBF1 (golgi brefeldin A resistant guanine nucleotide exchange factor 1)
- A0A5F8AUC0
- PEF1 (penta-EF-hand domain containing 1)
- LRRK2 (leucine rich repeat kinase 2)

Identifier: GO:0006901
Synonyms: vesicle coating
Parent terms: is a vesicle organization; part of vesicle budding from membrane
Child terms with annotated genes: Golgi transport vesicle coating (4); COPII vesicle coat assembly (13)
